# nephronophthisis 3

Organism: Mus musculus
Source: Rat Genome Database disease ontology annotations
Evidence codes: IAGP association of genotype and phenotype; ISO sequence orthology

A nephronophthisis that has material basis in homozygous or compound heterozygous mutation in the NPHP3 gene on chromosome 3q22.

Genes annotated directly (1):
- Nphp3 (nephronophthisis 3 (adolescent)): IAGP from MouseDO; ISO from CTD; ISO from OMIM; 1 more

Identifier: DOID:0111114
Synonyms: adolescent nephronophthisis; NPH3; NPHP3
Parent terms: is a nephronophthisis
